# GCUCUGA

Organism: Mus musculus
Source: miEAA, miRBase Seed family mature

microRNAs (1):
- mmu-miR-7215-3p
